ATF4-CREB1 transcription factor complex
Homo sapiens, Gene Ontology annotations

Transcription factor complex consisting of ATF4 and CREB1 subunits that is capable of binding to cAMP response element (CRE) (consensus: 5'-GTGACGT[AC][AG]-3') as part of the positive regulation of transcription. Regulatory targets include the GRP78 (HSPA5) promoter in humans, whose activation by this complex is part of the ER stress response pathway.

Identifier: GO:1990589
Parent terms: is a RNA polymerase II transcription regulator complex
Aspect: cellular component
Evidence codes: IBA biological aspect of ancestor; IDA direct assay; IEA electronic annotation

Genes annotated directly (4):
- CREM (cAMP responsive element modulator): part of, IBA
- ATF1 (activating transcription factor 1): part of, IBA
- ATF4 (activating transcription factor 4): part of, IDA (existence overlaps response to endoplasmic reticulum stress) PMID:12871976; IBA; IEA
- CREB1 (cAMP responsive element binding protein 1): part of, IDA (existence overlaps response to endoplasmic reticulum stress) PMID:12871976; IBA; IEA
